GO term: mucus secretion
Species: Bos taurus
Database: Gene Ontology annotations
Description: The regulated release of mucus by the mucosa. Mucus is a viscous slimy secretion consisting of mucins and various inorganic salts dissolved in water, with suspended epithelial cells and leukocytes. The mucosa, or mucous membrane, is the membrane covered with epithelium that lines the tubular organs of the body. Mucins are carbohydrate-rich glycoproteins that have a lubricating and protective function.
Identifier: GO:0070254
Synonyms: mucus production
Parent terms: is a body fluid secretion; is a secretion by tissue
Aspect: biological process
Evidence codes: IBA biological aspect of ancestor; IEA electronic annotation

Genes annotated directly (1):
- VAMP8 (vesicle associated membrane protein 8): involved in, IBA; IEA

Genes annotated directly: involved in, IEA (4):
AGR2 HTR4 TRAF3IP2 ANO1
